Organism: Mus musculus
Source: Enrichr library MGI Mammalian Phenotype 2017
Set type: genes associated with a phenotype

Genes (21):
- Atm (ataxia telangiectasia mutated)
- Ccp110 (centriolar coiled coil protein 110)
- Cops5 (COP9 signalosome subunit 5)
- Fanca (Fanconi anemia, complementation group A)
- Fancg (Fanconi anemia, complementation group G)
- Fen1 (flap structure specific endonuclease 1)
- Lig4 (ligase IV, DNA, ATP-dependent)
- Mcm4 (minichromosome maintenance complex component 4)
- Mcm8 (minichromosome maintenance 8 homologous recombination repair factor)
- Mcm9 (minichromosome maintenance 9 homologous recombination repair factor)
- Mdc1 (mediator of DNA damage checkpoint 1)
- Atr (ataxia telangiectasia and Rad3 related)
- Myc (Myc proto-oncogene, bHLH transcription factor)
- Rag1 (recombination activating 1)
- Recql (RecQ protein-like)
- Rev3l (REV3 like, DNA directed polymerase zeta catalytic subunit)
- Rnf8 (ring finger protein 8)
- Sirt6 (sirtuin 6)
- Trp53 (transformation related protein 53)
- Trp53bp1 (transformation related protein 53 binding protein 1)
- Xrcc4 (X-ray repair complementing 4)

Gene list: MP:0004029 spontaneous chromosome breakage
